Organism: Homo sapiens
Source: miEAA, NPInter mature

microRNAs (2):
hsa-miR-106a-3p hsa-miR-494-3p

microRNA set: RP11-65J21.3
